# cartilage tissue

Organism: Danio rerio
Source: ZFIN single-gene phenotypes, by affected structure or process
Aspect: zebrafish anatomy

Skeletal tissue that is avascular, rich in glycosaminoglycans (GAGs) and typically includes chondrocytes within isolated lacunae. Cartilage tissue is deposited by chondroblasts.

Genes whose perturbation gives this phenotype (3):
- ep300a (EP300 lysine acetyltransferase a): (decreased amount) TU + MO4-ep300a ZDB-PUB-180208-2
- rabl3 (RAB, member of RAS oncogene family-like 3): (increased amount) rabl3<zf3183/zf3183> ZDB-PUB-190814-13
- taf1 (TAF1 RNA polymerase II, TATA box binding protein (TBP)-associated factor): (decreased size) taf1<uu1941/uu1941> (AB) ZDB-PUB-190726-3

Identifier: ZFA:0005622
Parent terms: is a skeletal tissue
